# negative regulation of 1-phosphatidylinositol-4-phosphate 5-kinase activity (GO:0090217)

Organism: Homo sapiens
Source: miEAA, GO Annotations indirect mature

microRNAs (100):
hsa-miR-101-3p, hsa-miR-101-5p, hsa-miR-106b-5p, hsa-miR-1185-5p, hsa-miR-1207-5p, hsa-miR-122-5p, hsa-miR-1238-5p, hsa-miR-125b-5p, hsa-miR-1267, hsa-miR-1324, hsa-miR-142-5p, hsa-miR-16-5p, hsa-miR-17-5p, hsa-miR-186-5p, hsa-miR-188-3p, hsa-miR-192-5p, hsa-miR-193b-3p, hsa-miR-20a-5p, hsa-miR-20b-3p, hsa-miR-20b-5p, hsa-miR-215-5p, hsa-miR-218-5p, hsa-miR-219a-1-3p, hsa-miR-30b-5p, hsa-miR-3120-3p,
hsa-miR-3137, hsa-miR-3174, hsa-miR-3190-3p, hsa-miR-320a-3p, hsa-miR-340-5p, hsa-miR-361-5p, hsa-miR-3617-3p, hsa-miR-3659, hsa-miR-367-5p, hsa-miR-3679-5p, hsa-miR-374a-3p, hsa-miR-425-5p, hsa-miR-4270, hsa-miR-4441, hsa-miR-4443, hsa-miR-4445-3p, hsa-miR-451b, hsa-miR-4525, hsa-miR-4534, hsa-miR-4658, hsa-miR-4667-3p, hsa-miR-4668-3p, hsa-miR-4668-5p, hsa-miR-4683, hsa-miR-4684-3p,
hsa-miR-4716-3p, hsa-miR-4731-3p, hsa-miR-4758-5p, hsa-miR-4763-3p, hsa-miR-4796-3p, hsa-miR-4801, hsa-miR-4802-5p, hsa-miR-5000-5p, hsa-miR-500a-5p, hsa-miR-501-5p, hsa-miR-5010-5p, hsa-miR-5193, hsa-miR-519d-3p, hsa-miR-526b-5p, hsa-miR-545-3p, hsa-miR-548al, hsa-miR-548at-5p, hsa-miR-548az-5p, hsa-miR-548c-3p, hsa-miR-548t-5p, hsa-miR-5590-3p, hsa-miR-5590-5p, hsa-miR-561-3p, hsa-miR-5687, hsa-miR-5690,
hsa-miR-5701, hsa-miR-571, hsa-miR-574-5p, hsa-miR-6079, hsa-miR-6515-3p, hsa-miR-6515-5p, hsa-miR-671-5p, hsa-miR-6729-3p, hsa-miR-6754-5p, hsa-miR-6760-5p, hsa-miR-6790-5p, hsa-miR-6794-5p, hsa-miR-6828-5p, hsa-miR-6881-3p, hsa-miR-6887-3p, hsa-miR-6894-5p, hsa-miR-7109-3p, hsa-miR-7154-3p, hsa-miR-765, hsa-miR-766-5p, hsa-miR-8082, hsa-miR-877-3p, hsa-miR-921, hsa-miR-93-5p, hsa-miR-99b-5p
